Organism: Homo sapiens
Source: miEAA, GO Annotations mature

microRNAs (1):
hsa-miR-92a-3p

microRNA set: vascular endothelial cell response to fluid shear stress (GO:0097699)
